inorganic anion transport (GO:0015698)
Homo sapiens, miEAA, GO Annotations indirect mature

microRNAs (2):
hsa-miR-124-3p hsa-miR-26b-5p
